# phosphatidylinositol 3-kinase complex, class III (GO:0035032)

Organism: Homo sapiens
Source: miEAA, GO Annotations indirect mature

microRNAs (91):
hsa-miR-100-5p, hsa-miR-103a-3p, hsa-miR-106b-5p, hsa-miR-107, hsa-miR-1226-3p, hsa-miR-124-5p, hsa-miR-129-5p, hsa-miR-1304-3p, hsa-miR-1307-3p, hsa-miR-130b-3p, hsa-miR-149-5p, hsa-miR-152-3p, hsa-miR-15a-5p, hsa-miR-15b-5p, hsa-miR-16-5p, hsa-miR-17-5p, hsa-miR-183-5p, hsa-miR-192-5p, hsa-miR-195-5p, hsa-miR-199a-5p, hsa-miR-19a-3p, hsa-miR-19b-3p, hsa-miR-203a-3p, hsa-miR-203a-5p, hsa-miR-205-5p,
hsa-miR-20a-5p, hsa-miR-20b-5p, hsa-miR-215-5p, hsa-miR-216a-5p, hsa-miR-216b-5p, hsa-miR-221-3p, hsa-miR-2278, hsa-miR-26a-5p, hsa-miR-26b-5p, hsa-miR-29b-2-5p, hsa-miR-301a-3p, hsa-miR-30a-3p, hsa-miR-30a-5p, hsa-miR-30b-3p, hsa-miR-30b-5p, hsa-miR-30c-5p, hsa-miR-30d-5p, hsa-miR-30e-5p, hsa-miR-3148, hsa-miR-3163, hsa-miR-32-5p, hsa-miR-330-3p, hsa-miR-33a-5p, hsa-miR-34a-5p, hsa-miR-376b-3p,
hsa-miR-3978, hsa-miR-424-5p, hsa-miR-4272, hsa-miR-4468, hsa-miR-4635, hsa-miR-4638-5p, hsa-miR-4699-5p, hsa-miR-4709-3p, hsa-miR-4772-3p, hsa-miR-4783-3p, hsa-miR-497-5p, hsa-miR-498-5p, hsa-miR-5001-3p, hsa-miR-503-5p, hsa-miR-5087, hsa-miR-519d-3p, hsa-miR-545-3p, hsa-miR-548e-5p, hsa-miR-548p, hsa-miR-5579-5p, hsa-miR-5583-3p, hsa-miR-6082, hsa-miR-6124, hsa-miR-615-3p, hsa-miR-6501-3p,
hsa-miR-659-3p, hsa-miR-671-3p, hsa-miR-6741-3p, hsa-miR-6778-3p, hsa-miR-6791-3p, hsa-miR-6829-3p, hsa-miR-6836-3p, hsa-miR-6838-5p, hsa-miR-6890-3p, hsa-miR-8068, hsa-miR-9-5p, hsa-miR-92a-3p, hsa-miR-92b-3p, hsa-miR-93-5p, hsa-miR-935, hsa-miR-98-5p
